Organism: Homo sapiens
Source: CellMarker 2.0
Tissue: Lung
Condition: normal

Marker genes (1):
- TRP63: experiment (PMID 31796518)

Cell type: Upper airway basal stem cell, Lung
Papers: FLASH Irradiation Spares Lung Progenitor Cells and Limits the Incidence of Radio-induced Senescence. Clinical cancer research : an official journal of the American Association for 2019 (PMID 31796518)
